# neuron development

Organism: Gallus gallus
Source: Gene Ontology annotations
Aspect: biological process
Further genes annotated only to more specific terms: 367
Evidence codes: IBA biological aspect of ancestor; IEA electronic annotation; ISS sequence or structural similarity

The process whose specific outcome is the progression of a neuron over time, from initial commitment of the cell to a specific fate, to the fully functional differentiated cell.

Genes annotated directly (2):
- TGFB2 (transforming growth factor beta 2): involved in, IEA; ISS
- HS6ST1 (heparan sulfate 6-O-sulfotransferase 1): involved in, ISS

Genes annotated directly: involved in, IEA (9):
A0A8V0XVJ6, ASCL1, GABRA5, GABRB3, KDM1A, PACSIN1, POU3F2, UGCG, UGDH

Genes annotated directly: involved in, IBA (11):
A0A8V0YA73, ISX, DMD, PBX4, ATP8A2, ARX, LINGO1, VSX1, MIXL1, PHOX2B, ALX1

Identifier: GO:0048666
Parent terms: is a cell development; part of neuron differentiation
Child terms with annotated genes: noradrenergic neuron development (3); neuron recognition (23); central nervous system neuron development (24); neuron projection development (330); neuromast hair cell development (1); photoreceptor cell development (11); neuron maturation (16); cell morphogenesis involved in neuron differentiation (206); peripheral nervous system neuron development (4); inner ear receptor cell development (13)
